macrophage (part 1 of 3)
Sus scrofa, TISSUES (Jensen lab), experiments channel; confidence from 1 to 5

Relatively long-lived phagocytic cell of mammalian tissues, derived from blood monocyte. Macrophages from different sites have distinctly different properties. Main types are peritoneal and alveolar macrophages, tissue macrophages (histiocytes), Kupffer cells of the liver, and osteoclasts. In response to foreign materials may become stimulated or activated. Macrophages play an important role in killing of some bacteria, protozoa, and tumour cells, release substances that stimulate other cells of the immune system, and are involved in antigen presentation. May further differentiate within chronic inflammatory lesions to epithelioid cells or may fuse to form foreign body giant cells or Langhans giant cells.

Identifier: BTO:0000801
Parent terms: part of immune system
Child terms with annotated genes: alveolar macrophage (8677)
Aspect: BrendaTissueOBO

Genes annotated directly: confidence 1, Array (5169):
A0A286ZQC2_PIG A0A286ZS45_PIG A0A286ZW56_PIG A0A287A642_PIG A0A287A7T3_PIG A0A287ALR0_PIG A0A287ANG8_PIG A0A287AP59_PIG A0A287ARF8_PIG A0A287B0D9_PIG A0A287B4H3_PIG A0A287B5P1_PIG A0A287B6B5_PIG A0A287B8J8_PIG A0A287BHN8_PIG A0A287BKE9_PIG A0A287BKK9_PIG A0A287BQ31_PIG A0A480RQR3_PIG A0A5G2QDW9_PIG A0A5G2QE41_PIG A0A5G2QED1_PIG A0A5G2QG23_PIG A0A5G2QGQ9_PIG A0A5G2QH53_PIG
A0A5G2QIM0_PIG A0A5G2QKY7_PIG A0A5G2QVQ2_PIG A0A5G2QXZ6_PIG A0A5G2QZE0_PIG A0A5G2R0J5_PIG A0A5G2R0P8_PIG A0A5G2R6Z1_PIG A0A5G2RCA9_PIG A0A5G2RDH0_PIG A0A5G2RF30_PIG A0A5G2RFA1_PIG A0A5G2RGZ8_PIG A0A5G2RHI4_PIG A0A5G2RKN5_PIG A0A5G2RNA6_PIG A1BG A1CF AAAS AACS AADAT AARD AARS2 AASDHPPT ABAT
ABCA3 ABCA5 ABCA6 ABCA7 ABCB6 ABCC10 ABCC2 ABCC3 ABCC8 ABCC9 ABCG1 ABCG5 ABCG8 ABHD1 ABHD10 ABHD12B ABHD15 ABHD18 ABI2 ABI3BP ABL1 ABLIM2 ABRA ABRAXAS1 ABT1
ABTB3 ACAA1 ACAD10 ACAD11 ACAD9 ACAN ACAP1 ACAP3 ACAT1 ACBD4 ACBD6 ACE2 ACER2 ACKR1 ACKR2 ACKR3 ACKR5 ACOT13 ACOT6 ACOT7 ACOT8 ACOX2 ACR ACRBP ACSM5
ACSS2 ACTA1 ACTG2 ACTL10 ACTL7B ACTN2 ACTR3B ACTR5 ACTR6 ACTRT2 ACTRT3 ACVR2A ACYP1 ADA ADAM11 ADAM12 ADAM21 ADAM22 ADAMTS12 ADAMTS14 ADAMTS15 ADAMTS16 ADAMTS19 ADAMTS2 ADAMTS20
ADAMTS4 ADAMTS5 ADAMTS6 ADAMTS7 ADAMTS8 ADAMTS9 ADAMTSL2 ADAMTSL3 ADARB1 ADARB2 ADAT1 ADAT2 ADCK1 ADCK2 ADCY10 ADCY2 ADCY3 ADCY6 ADCYAP1 ADD2 ADGRA1 ADGRA2 ADGRA3 ADGRB2 ADGRB3
ADGRD1 ADGRD2 ADGRF3 ADGRF5 ADGRG5 ADH1C ADHFE1 ADI1 ADORA1 ADORA2B ADORA3 ADPRH ADPRM ADRA1B ADRA1D ADRA2B ADRA2C ADRB1 ADSS1 AEN AFG1L AGAP3 AGBL5 AGFG2 AGMAT
AGT AGTR1 AGXT AHI1 AHSA2 AHSG AIFM3 AIMP2 AIPL1 AIRE AK1 AK5 AK8 AKAP12 AKAP3 AKAP7 AKAP9 AKIP1 AKNA AKT2 AKT3 ALAS2 ALDH16A1 ALDH18A1 ALDH1B1
ALDH1L1 ALDH3A1 ALDH5A1 ALDOC ALG1 ALG12 ALG13 ALG14 ALG9 ALKBH1 ALKBH2 ALKBH4 ALKBH8 ALOX12B ALOX15B ALOXE3 ALPK2 ALPL AMBP AMBRA1 AMCF-II AMDHD1 AMER1 AMHR2 AMIGO1
AMIGO2 AMN AMOTL2 AMT AMZ1 ANGEL2 ANGPT4 ANGPTL2 ANGPTL7 ANK1 ANK2 ANK3 ANKLE1 ANKMY1 ANKMY2 ANKRD13B ANKRD2 ANKRD29 ANKRD33 ANKRD33B ANKRD34B ANKRD34C ANKRD35 ANKRD42 ANKRD46
ANKRD54 ANKRD6 ANKRD61 ANKRD66 ANKS1A ANKS3 ANKS6 ANKZF1 ANO9 ANXA8 ANXA9 AOC1 AP1AR AP1G2 AP1S3 AP3B2 AP3D1 AP4B1 AP5M1 APBA1 APBA2 APBB1 APH1B APIP APLF
APLP1 APOA1 APOA2 APOBR APOC2 APOM APOOL APTX AQP10 AQP11 AQP2 AQP4 AQP6 AQP8 ARAP2 ARF3 ARHGAP1 ARHGAP11A ARHGAP15 ARHGAP20 ARHGAP22 ARHGAP23 ARHGAP27 ARHGAP29 ARHGAP39
ARHGAP42 ARHGAP44 ARHGEF1 ARHGEF10L ARHGEF15 ARHGEF16 ARHGEF19 ARHGEF25 ARHGEF26 ARHGEF3 ARHGEF39 ARHGEF40 ARHGEF5 ARID3B ARID3C ARID4B ARK2C ARL10 ARL4D ARL5B ARL6 ARL6IP4 ARL9 ARMC7 ARMC8
ARMC9 ARNT2 ARR3 ARRDC3 ARSG ART1 AS3MT ASAH2 ASAP2 ASAP3 ASB15 ASB18 ASB2 ASB3 ASB4 ASB8 ASCL4 ASF1A ASGR2 ASNS ASNSD1 ASPM ASS1 ASTN1 ASTN2
ASXL3 ATAD3A ATCAY ATF5 ATG12 ATG14 ATG16L1 ATG16L2 ATG9B ATOH1 ATOH8 ATP10B ATP1A3 ATP1B2 ATP1B4 ATP2A1 ATP2C2 ATP4A ATP4B ATP5ME ATP5MG ATP5MK ATP6V1B1 ATP6V1G2 ATP8B1
ATP8B2 ATR ATRIP ATRNL1 ATXN7L2 AUNIP AVP AVPR1B AVPR2 AWAT2 AXIN2 AZGP1 AZIN1 B3GALT1 B3GALT4 B3GALT5 B3GAT1 B3GAT2 B3GNT4 B3GNT6 B4GALT2 B9D2 BAALC BACH2 BAG4
BAHD1 BAIAP2L1 BAIAP3 BAK1 BAMBI BANP BARD1 BARHL1 BARHL2 BARX1 BARX2 BATF2 BATF3 BBS10 BBS12 BCAM BCAN BCAS1 BCAS4 BCCIP BCDIN3D BCKDHB BCL11A BCL2L10 BCL2L12
BCL6B BCL7A BCL9 BCORL1 BCS1L BDKRB2 BEND4 BEND6 BEST1 BEST4 BET1 BEX1 BEX3 BFSP1 BFSP2 BGLAP BHLHA15 BHLHA9 BICC1 BICD1 BICDL2 BICRA BIVM BLM BLOC1S6
BLTP2 BLTP3B BLVRA BMERB1 BMP1 BMP3 BMP4 BMP5 BMP6 BMPER BMX BNIP5 BNIPL BOD1 BOK BORCS5 BPHL BPI BPIFA1 BPIFA2 BPIFB2 BPIFB4 BRAT1 BRINP2 BRMS1L
BRPF3 BSPRY BSX BTBD17 BTBD19 BTBD8 BTN1A1 BUB1B BUD31 BZW2 C11orf1 C11orf42 C11orf53 C11orf80 C12orf10 C12orf50 C12orf65 C12orf66 C13orf46 C14H10orf120 C14H22orf15 C14H8orf74 C14orf93 C15orf39 C15orf40
C17H20orf173 C17H20orf96 C17orf113 C17orf64 C17orf80 C18orf54 C19orf47 C19orf54 C1D C1GALT1C1 C1H15orf61 C1orf115 C1orf210 C1orf56 C1orf94 C1QL2 C1QL3 C1QTNF12 C1QTNF7 C1RL C2CD2 C2orf49 C2orf72 C2orf73 C2orf80
C2orf88 C3H16orf54 C3H16orf90 C3H16orf96 C3orf18 C3orf67 C3orf84 C4A C4BPA C4H1orf162 C4H1orf52 C4H8orf33 C4orf19 C4orf33 C4orf46 C5AR2 C5H12orf57 C5H22orf23 C5orf15 C5orf22 C5orf30 C5orf34 C5orf49 C6H19orf18 C6H1orf174
C7orf50 C8A C8G C8H4orf50 C8orf34 C9orf116 C9orf131 C9orf152 C9orf24 C9orf40 CA10 CA11 CA12 CA9 CABCOCO1 CABLES2 CABP7 CACHD1 CACNA1D CACNA1E CACNA1G CACNA1S CACNA2D2 CACNA2D4 CACNB1
CACNB2 CACNB3 CACNG1 CACNG5 CACNG6 CACYBP CADM2 CADM3 CADM4 CALCR CALD1 CALML5 CALY CAMK2N1 CAMKV CAPN1 CAPN12 CAPN5 CAPN9 CAPNS1 CAPRIN1 CAPRIN2 CARD10 CARD14 CARD19
CARF CARMIL3 CARS2 CASD1 CASP6 CASQ1 CASQ2 CASR CASZ1 CATIP CATSPER2 CATSPERG CAVIN2 CAVIN4 CBFA2T3 CBLC CBLN2 CBLN3 CBLN4 CBR3 CBX1 CBX4 CBX8 CBY2 CC2D2A
CC2D2B CCAR2 CCBE1 CCDC102A CCDC12 CCDC120 CCDC121 CCDC122 CCDC125 CCDC126 CCDC13 CCDC136 CCDC137 CCDC14 CCDC149 CCDC15 CCDC166 CCDC17 CCDC170 CCDC177 CCDC180 CCDC185 CCDC188 CCDC191 CCDC198
CCDC22 CCDC24 CCDC28A CCDC33 CCDC40 CCDC42 CCDC51 CCDC60 CCDC61 CCDC62 CCDC66 CCDC70 CCDC74B CCDC77 CCDC80 CCDC81 CCDC85A CCDC89 CCDC9 CCDC92 CCIN CCKBR CCL1 CCL11 CCL17
CCL19 CCL21 CCL22 CCL27 CCN1 CCN2 CCN4 CCN5 CCNB1IP1 CCNB3 CCNJ CCNJL CCNO CCNP CCNQ CCR10 CCR7 CCT8L2 CD1.1 CD151 CD164L2 CD177 CD19 CD1E CD244
CD247 CD248 CD27 CD300LG CD34 CD38 CD3E CD3G CD40LG CD59 CD70 CD79B CD8A CD8B CD93 CDA CDADC1 CDC123 CDC20 CDC34 CDC37L1 CDC40 CDC42BPB CDC6 CDCA2
CDCA3 CDCA4 CDCA5 CDCP1 CDH11 CDH13 CDH15 CDH16 CDH18 CDH2 CDH24 CDH6 CDHR3 CDIP1 CDK1 CDK11 CDK15 CDK2 CDK3 CDK5R1 CDKAL1 CDKN3 CDNF CDON CDPF1
CDR2L CDT1 CDX2 CEACAM16 CEACAM18 CEACAM19 CEACAM21 CEBPE CECR2 CELA1 CELA2 CELF1 CELF3 CELF4 CELF6 CELSR3 CENPF CENPP CENPQ CENPS CENPT CENPV CENPW CEP128 CEP131
CEP135 CEP152 CEP162 CEP170B CEP250 CEP290 CEP44 CEP55 CEP57 CEP63 CEP68 CEP70 CEP78 CEP85L CEP89 CEP97 CEPT1 CERT1 CES1 CES3 CFAP100 CFAP119 CFAP157 CFAP184 CFAP20
CFAP221 CFAP298 CFAP36 CFAP45 CFAP46 CFAP52 CFAP58 CFAP65 CFAP70 CFAP73 CFAP96 CFB CFH CFTR CGN CGNL1 CGREF1 CHAC1 CHAC2 CHAD CHADL CHAF1B CHAT CHCHD10 CHD1
CHD1L CHD5 CHEK1 CHFR CHGB CHIC1 CHIT1 CHML CHMP4C CHMP6 CHN1 CHN2 CHODL CHPF CHRAC1 CHRD CHRDL1 CHRDL2 CHRNA1 CHRNA10 CHRNA2 CHRNA3 CHRNA5 CHRNA7 CHRNB1
CHRNB4 CHRND CHRNG CHST13 CHST7 CHTF18 CIAO3 CIART CIB2 CIBAR1 CIBAR2 CIDEA CILP CIMAP1B CIMAP1C CIMIP2A CIMIP2C CISD2 CISH CIT CKAP2L CKAP4 CKM CKMT1A CKS2
CLASRP CLC CLCF1 CLCN1 CLDN1 CLDN11 CLDN14 CLDN15 CLDN17 CLDN18 CLDN19 CLDN23 CLDN25 CLDN4 CLDN6 CLDN7 CLDN8 CLDND2 CLEC14A CLEC19A CLEC1A CLEC3B CLIC5 CLIP3 CLK3
CLMB CLMN CLMP CLRN3 CLSPN CLSTN3 CLTRN CLYBL CMSS1 CMTM5 CNDP1 CNGA2 CNGA3 CNIH3 CNKSR1 CNKSR2 CNKSR3 CNMD CNN2 CNN3 CNNM1 CNOT10 CNOT6 CNPY2 CNR1
CNR2 CNST CNTFR CNTN1 CNTN4 CNTN5 CNTN6 CNTNAP1 CNTNAP5 CNTROB COA7 COASY COIL COL10A1 COL13A1 COL15A1 COL16A1 COL19A1 COL1A2 COL21A1 COL26A1 COL27A1 COL3A1 COL4A1 COL4A2
COL4A3 COL4A4 COL4A6 COL5A2 COL7A1 COL8A1 COL8A2 COL9A1 COL9A2 COLEC10 COLGALT2 COLQ COMMD2 COMMD3 COMTD1 COP1 COQ8A CORIN CORO1A CORO2A CORO6 COX16 COX7A1 COXFA4L2 CP
CPB2 CPE CPEB1 CPED1 CPLANE1 CPLANE2 CPLX3 CPN1 CPNE4 CPNE5 CPXM1 CPXM2 CRABP2 CRACDL CRACR2A CREB3L4 CRELD2 CRIP3 CRISP2 CRISPLD2 CRLF1 CRLS1 CRNN CROCC CRPPA
CRTAC1 CRTAM CRTAP CRX CRY1 CRYBA4 CRYBB1 CRYBB2 CRYGS CRYM CRYZ CSAD CSF2 CSF3 CSGALNACT1 CSKMT CSMD1 CSMD2 CSNK1A1 CSNK1G2 CSPG4 CSPP1 CSRNP3 CSRP2 CST11
CST7 CST9L CSTF2 CTCFL CTH CTLA4 CTNNA2 CTNNA3 CTNNBIP1 CTNND2 CTPS1 CTRB2 CTRL CTSV CUEDC1 CUL5 CUL7 CUTC CWC15 CX3CR1 CXCL12 CXCL2 CXCR3 CXCR5 CXorf56
CXXC5 CYB561D1 CYB561D2 CYB5D2 CYB5R4 CYP11A1 CYP19A1 CYP1A1 CYP1A2 CYP26B1 CYP26C1 CYP27A1 CYP2B6B CYP2F1 CYP2U1 CYP2W1 CYP39A1 CYP46A1 CYP4A24 CYP4B1 CYP7B1 CYREN CYSLTR1 CYSLTR2 CYSRT1
CYTL1 DAB1 DAB2IP DACH1 DACT1 DAGLB DAP3 DAPK1 DARS2 DAXX DBH DBNDD1 DBP DCAF10 DCAF12L2 DCBLD2 DCDC2 DCLK2 DCLK3 DCLRE1A DCLRE1C DCPH1 DCPS DCST2 DCTN6
DCUN1D4 DCX DDAH1 DDIAS DDN DDO DDR2 DDRGK1 DDX11 DDX20 DDX23 DDX31 DDX4 DDX46 DDX51 DDX59 DECR2 DEDD2 DEF6 DEFB1 DEFB129 DEGS2 DENND11 DENND2A DENND2B
DENND2C DENND3 DENND5B DENR DEPDC1B DEPDC7 DEPP1 DERA DERL3 DES DEUP1 DFFB DGAT2L6 DGKA DGKE DGKK DGKZ DHCR7 DHH DHODH DHRS1 DHRS13 DHRS4 DHX29 DHX30
DHX34 DHX36 DHX38 DHX40 DHX8 DIAPH1 DIAPH3 DIO1 DIO2 DIO3 DIPK1B DIPK1C DIPK2A DIPK2B DIS3 DIS3L DISC1 DISP2 DISP3 DKK1 DKK2 DLC1 DLEC1 DLEU7 DLG3
DLGAP1 DLGAP2 DLGAP5 DLL4 DLX1 DLX2 DLX3 DMAC1 DMAC2L DMBX1 DMKN DMP1 DMPK DMRT1 DMRTA2 DMRTB1 DMRTC2 DMTN DNA2 DNAAF1 DNAAF10 DNAAF2 DNAAF5 DNAAF8 DNAH10
DNAH12 DNAH9 DNAI1 DNAI2 DNAJA4 DNAJB3 DNAJB8 DNAJC11 DNAJC12 DNAJC15 DNAJC17 DNAJC18 DNAJC19 DNAJC21 DNAJC27 DNAJC28 DNAJC5G DNAJC9 DNAL1 DNAL4 DNALI1 DNASE1 DNASE1L3 DNER DNHD1
DNM1 DNTT DNTTIP1 DOCK3 DOCK9 DOK5 DOK7 DOLK DOP1A DPF1 DPF2 DPF3 DPH1 DPH6 DPP10 DPP3 DPP4 DPPA5 DPY19L1 DPY19L4 DPYSL4 DPYSL5 DQX1 DRAXIN DRC11
DRC2 DRC4 DRC5 DRD2 DRD3 DRD5 DRGX DSCAM DSCAML1 DSCC1 DSG1 DSN1 DSP DSPP DST DSTYK DTWD1 DTX1 DTX3 DTX4 DUS4L DUSP10 DUSP13B DUSP15 DUSP19
DUSP2 DUSP21 DUSP26 DUSP4 DUSP5 DVL1 DVL3 DYM DYNC2H1 DYNC2I1 DYNC2I2 DYNLT4 DYSF DZANK1 DZIP1 DZIP1L DZIP3 E2F5 E2F7 E4F1 EARS2 EBF1 EBF2 EBF4 EBPL
ECHDC3 ECRG4 EDA EDAR EDARADD EDN1 EDNRA EED EEF1E1 EEF2KMT EFCAB11 EFCAB12 EFCAB6 EFCAB7 EFCAB8 EFCC1 EFNA1 EFNA4 EFNA5 EFNB2 EFNB3 EFR3B EFS EGFL6 EGFL7
EGFLAM EGR3 EGR4 EHBP1 EHD2 EID1 EIF2B3 EIF3M EIPR1 ELAC1 ELAC2 ELAPOR1 ELAPOR2 ELAVL3 ELF3 ELFN2 ELK4 ELMO3 ELMOD1 ELMOD3 ELP1 ELP5 ELP6 EMC9 EMCN
EME1 EMID1 EMILIN1 EMILIN3 EML2 EML3 EMX1 EN1 ENAH ENDOD1 ENDOG ENDOV ENGASE ENHO ENO3 ENO4 ENOSF1 ENPP2 ENTPD8 ENTR1 ENTREP1 ENTREP2 EOMES EPB41L4B EPB41L5
EPDR1 EPG5 EPHA1 EPHA2 EPHA5 EPHA8 EPHB2 EPHB4 EPHB6 EPHX1 EPN3 EPO EPS8L1 EPX ERBB2 ERBB3 ERBB4 ERCC4 ERCC6 ERCC6L2 ERCC8 EREG ERFL ERI1 ERI2
ERICH1 ERICH3 ERMARD ERN1 ERO1B ERP27 ESAM ESM1 ESPL1 ESPN ESR2 ESRRB ESRRG ETNPPL ETV1 ETV7 EVC EVI2A EVI5 EVI5L EVL EVPL EVX1 EXD1 EXD3
EXO5 EXOC3L1 EXOC3L2 EXOC3L4 EXOC6 EXOG EXOSC2 EXOSC3 EXOSC5 EXPH5 EXTL1 EXTL2 EYA1 EYA2 EZH1 EZH2 F12 F1RHG2_PIG F1RI37_PIG F1RJ99_PIG F1RQ46_PIG F1RUF1_PIG F1RWE6_PIG F1RXJ3_PIG F1RYH2_PIG
F1RZ21_PIG F1S1H9_PIG F1S1S3_PIG F1S501_PIG F1S6S2_PIG F1S6W1_PIG F1S975_PIG F1S987_PIG F1S9H7_PIG F1SBY7_PIG F1SF13_PIG F1SFT7_PIG F1SMF9_PIG F1SMH2_PIG F1SPF1_PIG F1SRM6_PIG F1SSK4_PIG F1SSN1_PIG F1ST22_PIG F1SUX2_PIG F1SUY7_PIG FA2H FAAH FABP6 FADS2
FAIM FAIM2 FAM110A FAM110B FAM114A1 FAM117A FAM117B FAM124A FAM131B FAM131C FAM133B FAM13C FAM149B1 FAM161B FAM170B FAM171A1 FAM171A2 FAM171B FAM174B FAM177A1 FAM177B FAM178B FAM180A FAM181B FAM185A
FAM187A FAM193A FAM20C FAM217B FAM219B FAM221B FAM222B FAM234A FAM234B FAM25A FAM3B FAM76B FAM78A FAM78B FAM81A FAN1 FANCB FANCE FANCG FANCI FANCM FAR1 FARP2 FARS2 FASLG
FASTK FASTKD1 FASTKD2 FASTKD3 FAT3 FAXDC2 FBF1 FBLIM1 FBLL1 FBLN2 FBLN5 FBLN7 FBN1 FBXL16 FBXL18 FBXL6 FBXL7 FBXL8 FBXO24 FBXO25 FBXO31 FBXO39 FBXO4 FBXO40 FBXO41
FBXO48 FBXW8 FCAMR FCGBP FCMR FCRL6 FCRLA FCRLB FDXACB1 FDXR FEM1C FEN1 FERD3L FERMT1 FEZ1 FEZF2 FFAR1 FFAR4 FGB FGD2 FGD5 FGD6 FGF12 FGF17 FGF18
FGF20 FGF21 FGF23 FGF5 FGF6 FGF8 FGF9 FGFR1 FGFR3 FGG FGGY FGL2 FHAD1 FHDC1 FHIP1B FHIP2B FHOD3 FIBCD1 FIG4 FIGLA FIGN FIGNL1 FILIP1L FITM1 FIZ1
FKBP10 FKBP1B FKBP3 FKBPL FKRP FLNC FLRT3 FLT3 FLYWCH1 FLYWCH2 FMN2 FN3K FN3KRP FNBP1L FNDC1 FNDC4 FNDC5 FNDC7 FNDC8 FNDC9 FNTB FOLH1B FOXA1 FOXA2 FOXA3
FOXB1 FOXD4 FOXE1 FOXF2 FOXH1 FOXI1 FOXI2 FOXJ1 FOXL1 FOXM1 FOXN1 FOXP2 FOXRED2 FRG1 FRMD1 FRMD5 FRMD8 FRMPD1 FRMPD2 FRMPD3 FRMPD4 FRS3 FSCN2 FSD1L FST
FSTL5 FTCD FTSJ3 FUBP3 FUT1 FUT2 FUT9 FUZ FXN FXYD2 FXYD3 FXYD4 FXYD7 G0S2 G2E3 GAB3 GABBR2 GABPB1 GABPB2 GABRB2 GABRD GABRQ GAD2 GADD45G GAL3ST4
GALNT11 GALNT12 GALNT15 GALNT16 GALNT18 GALNT3 GALNT5 GALNT9 GALP GALR2 GANC GAPDHS GAR1 GARIN1A GARIN3 GARIN4 GARIN5A GAS2L2 GAS6 GASK1A GASK1B GAST GATA2 GATA4 GATA5
GATB GBP1 GBP2 GBX2 GC GCAT GCC1 GCC2 GCHFR GCK GCKR GCM1 GCNT3 GDAP1 GDF10 GDF11 GDF2 GDF9 GDPD2 GEM GEMIN2 GEMIN6 GEMIN8 GEN1 GET1
GFAP GFI1 GFI1B GFOD1 GFRA2 GFRA4 GGACT GGT5 GGT6 GGT7 GH1 GHDC GHRL GINS2 GINS3 GJA5 GJA9 GJB1 GJB5 GJD2 GJD4 GLCCI1 GLE1 GLI1 GLI2
GLI4 GLMN GLP1R GLP2R GLT6D1 GLTPD2 GMDS GMPR GMPS GNAI1 GNAZ GNB3 GNG13 GNG14 GNG8 GNL3 GNLY GNPNAT1 GNRHR2 GOLGA2 GOLGA5 GOLGA7B GOLGB1 GON4L GON7
GORAB GP1BA GP2 GP5 GPA33 GPALPP1 GPAT3 GPATCH1 GPATCH11 GPATCH2 GPATCH3 GPATCH4 GPC2 GPC3 GPC4 GPC6 GPD1 GPD1L GPKOW GPR12 GPR132 GPR153 GPR15LG GPR162 GPR173
GPR176 GPR19 GPR26 GPR37 GPR37L1 GPR39 GPR52 GPR55 GPR6 GPR68 GPR75 GPR83 GPR85 GPRASP3 GPRC5B GPRC5C GPT GPT2 GPX2 GRAMD1B GRAMD4 GRAP GRAP2 GRB10 GRB7
GREB1 GREM1 GREM2 GRHL2 GRHL3 GRHPR GRIA1 GRID1 GRIK2 GRIK3 GRIK5 GRIN2A GRIN2D GRIN3A GRIP2 GRK1 GRK4 GRK7 GRM1 GRM4 GRM7 GRP GRPEL1 GRTP1 GRWD1
GSC GSDMD GSDME GSE1 GSG1L2 GSPT2 GSTA4 GSTCD GSX1 GSX2 GTF2H2C GTF3C1 GTPBP10 GTPBP8 GTSE1 GTSF1 GUCA1A GUCY1A1 GUCY2D GUF1 GXYLT2 GZMB GZMM H2AC1 HABP4
HACL1 HAGH HAGHL HAND1 HAO2 HAPLN2 HAPLN3 HAS1 HAS2 HAT1 HAUS1 HAUS4 HAUS5 HAVCR1 HBB HBE1 HBM HBZ HCAR1 HCN1 HCN4 HCRT HCRTR1 HDAC10 HDAC11
HDAC8 HDDC2 HDGFL1 HDHD5 HEATR6 HEATR9 HELLS HELQ HEMK2 HENMT1 HEPACAM HEPACAM2 HEPHL1 HERC3 HES3 HES6 HEXIM2 HEY1 HEY2 HEYL HGF HGFAC HHIP HHIPL1 HHIPL2
HIBCH HID1 HINT3 HIRIP3 HIVEP1 HIVEP2 HJURP HJV HLA-DOB HLF HLX HMGA2 HMGB2 HMGB3 HMGCR HMGN3 HMMR HMX1 HMX2 HMX3 HNF1A HNF1B HNRNPH3 HNRNPLL HNRNPUL2
HOGA1 HOMER2 HOXA13 HOXA2 HOXA3 HOXA4 HOXA7 HOXA9 HOXB1 HOXB13 HOXB2 HOXB3 HOXB4 HOXB5 HOXB6 HOXB7 HOXB8 HOXB9 HOXC13 HOXD1 HOXD10 HOXD12 HOXD13 HOXD3 HOXD4
HOXD8 HOXD9 HPD HPF1 HPGD HPN HPRT1 HPSE2 HPX HR HRC HRH4 HROB HS3ST2 HS3ST3A1 HS3ST5 HS6ST3 HSD11B1L HSD11B2 HSD17B1 HSD17B11 HSD17B7 HSD3B1 HSF2 HSPA12B
HSPB8 HSPB9 HSPBP1 HSPG2 HTR1B HTR1E HTR2A HTR3A HTR6 HTRA3 HTT HYAL1 HYAL2 HYAL3 I3L9Z6_PIG I3LA07_PIG I3LAM0_PIG I3LAX9_PIG I3LBW9_PIG I3LKY7_PIG I3LLG5_PIG I3LM43_PIG I3LN83_PIG I3LND9_PIG I3LP47_PIG
I3LP88_PIG IBSP ICA1L ICAM3 ID1 ID3 ID4 IER3 IFFO2 IFN-DELTA-5 IFRD2 IFT122 IFT140 IFT22 IFT27 IFT38 IFT43 IFT54 IFT56 IFT57 IFT80 IFT88 IGDCC4 IGF2BP1 IGFALS
IGFBP2 IGFBP6 IGFBP7 IGFBPL1 IGFN1 IGSF1 IGSF11 IGSF21 IGSF9 IGSF9B IL11RA IL12A IL12RB1 IL13 IL15 IL16 IL17RB IL17RD IL17REL IL18 IL18R1 IL1B2 IL1R1 IL1RAPL2 IL21R
IL22RA1 IL25 IL2RA IL34 IL4I1 IL5RA IL7 IL9R ILDR2 ILF3 IMMP2L IMP3 IMPDH1 IMPG1 INA INCA1 ING1 ING2 ING3 INHBA INHBE INKA2 INMT INO80B INO80C
INO80E INPP1 INPP4B INS INSM2 INSYN1 INSYN2A INTS10 INTS11 INTS13 INTS5 INTS6L INTS8 INTU IPO11 IPO7 IPO8 IQCC IQGAP3 IQSEC2 IQSEC3 IRAG2 IRAK1BP1 IRF2BP1 IRF5
IRF8 IRGC IRGQ IRS4 IRX3 IRX4 ISCA2 ISG20 ISLR ISM1 ISM2 ISOC2 ISX ITFG2 ITGA11 ITGA2 ITGA8 ITGA9 ITGAE ITGAM ITGB1BP2 ITGB3 ITGB4 ITGB6 ITGB7
ITGBL1 ITIH1 ITIH2 ITIH4 ITK ITPKC ITPR3 ITPRID1 IVL IYD IZUMO1 IZUMO1R IZUMO2 IZUMO3 JADE1 JADE3 JAG2 JAKMIP1 JAKMIP3 JAM2 JAM3 JCAD JMJD7 JMY JPH1
JPH2 JPH3 JPH4 K7GLA3_PIG K7GLM8_PIG K7GRN6_PIG KANK1 KASH5 KATNB1 KAZALD1 KAZN KBTBD3 KBTBD7 KBTBD8 KCNA10 KCNA7 KCNB1 KCNC1 KCNC4 KCND1 KCND2 KCND3 KCNE3 KCNE4 KCNG1
KCNG2 KCNG4 KCNH2 KCNH3 KCNH4 KCNH6 KCNH8 KCNIP1 KCNJ10 KCNJ11 KCNJ14 KCNJ15 KCNJ3 KCNJ4 KCNJ6 KCNJ8 KCNJ9 KCNK1 KCNK10 KCNK12 KCNK15 KCNK17 KCNK4 KCNK6 KCNMA1
KCNMB3 KCNQ5 KCNS1 KCNS3 KCNT1 KCNU1 KCP KCTD11 KCTD13 KCTD17 KCTD18 KCTD7 KDF1 KDM1B KDM6B KDR KHDC3L KHDRBS3 KHK KHSRP KIAA0040 KIAA0319 KIAA0513 KIAA0586 KIAA0754
KIAA1143 KIAA1549L KIAA1614 KIAA1755 KIAA1958 KIAA2012 KIF12 KIF14 KIF15 KIF17 KIF18B KIF1A KIF1C KIF20B KIF21A KIF22 KIF23 KIF26B KIF27 KIF2C KIF3B KIF4A KIF5A KIFC1 KIFC3
KIRREL3 KISS1 KITLG KLC4 KLF1 KLF12 KLF9 KLHDC4 KLHDC7A KLHDC8A KLHDC9 KLHL1 KLHL12 KLHL13 KLHL14 KLHL20 KLHL21 KLHL25 KLHL3 KLHL32 KLHL33 KLHL35 KLHL38 KLHL4 KLHL40
KLHL41 KLHL8 KLK1 KLRG1 KLRG2 KMT2B KMT5B KNDC1 KPNA5 KPNA7 KREMEN1 KRIT1 KRR1 KRT12 KRT15 KRT18 KRT25 KRT32 KRT34 KRT35 KRT36 KRT5 KRT72 KRT73 KRT75
KRT8 KRT82 KRT84 KRTCAP3 KRTDAP KY KYAT1 L1CAM L2HGDH L3MBTL3 LACTB LACTB2 LACTBL1 LAGE3 LAMA1 LAMA2-2 LAMA4 LAMB2 LAMB3 LAMC3 LANCL1 LARP1B LARS2 LAX1 LAYN
LBP LBX1 LBX2 LCAT LCK LCMT2 LCN10 LCN12 LCN15 LCN6 LCN8 LCN9 LDB2 LDB3 LDHD LDLRAD1 LDLRAD2 LDLRAD4 LEF1 LEMD2 LENG1 LENG9 LEO1 LEP LETM2
LFNG LGALS12 LGALS2 LGALS4 LGI1 LGI3 LGI4 LGR6 LHCGR LHFPL1 LHFPL5 LHFPL7 LHX1 LHX2 LHX4 LHX5 LHX6 LHX8 LHX9 LIF LIFR LIG1 LIG4 LIMCH1 LIMD2
LIMS2 LIN7A LIN7B LINGO1 LINS1 LIPM LIPT2 LLPH LMBR1 LMLN LMO3 LMO7 LMTK1 LMTK2 LMTK3 LMX1A LMX1B LNP1 LNPEP LOC100124654 LOC100152003 LOC100152206 LOC100152566 LOC100152623 LOC100152824
LOC100152873 LOC100152878 LOC100152940 LOC100153087 LOC100153093 LOC100153094 LOC100153240 LOC100153366 LOC100153468 LOC100153863 LOC100153925 LOC100154185 LOC100154405 LOC100154782 LOC100155138 LOC100155267 LOC100155738 LOC100156062 LOC100156107 LOC100156142 LOC100156231 LOC100156285 LOC100157391 LOC100158011 LOC100510975
LOC100512174 LOC100512181 LOC100512210 LOC100512549 LOC100512810 LOC100513259 LOC100513291 LOC100513362 LOC100513415 LOC100513800 LOC100513868 LOC100513889 LOC100514009 LOC100514356 LOC100514465 LOC100514860 LOC100515166 LOC100515554 LOC100515559 LOC100515824 LOC100516036 LOC100516084 LOC100516511 LOC100516631 LOC100516891
LOC100516963 LOC100517285 LOC100517502 LOC100517545 LOC100517771 LOC100518305 LOC100518330 LOC100518442 LOC100518591 LOC100518616 LOC100518622 LOC100519473 LOC100519606 LOC100520117 LOC100520248 LOC100520329 LOC100520342 LOC100520401 LOC100520442 LOC100520757 LOC100520991 LOC100520992 LOC100521027 LOC100521140 LOC100521232
LOC100521562 LOC100521743 LOC100521825 LOC100522080 LOC100522130 LOC100522551 LOC100523123 LOC100523624 LOC100523670 LOC100523805 LOC100524016 LOC100524022 LOC100524336 LOC100524388 LOC100524508 LOC100524737 LOC100524999 LOC100525318 LOC100525346 LOC100620532 LOC100621771 LOC100622415 LOC100622424 LOC100623255 LOC100623999
LOC100624109-2 LOC100624226 LOC100625662 LOC100626147 LOC100626604 LOC100626731 LOC100627167 LOC100736710 LOC100736951 LOC100737069 LOC100737113 LOC100737224 LOC100737912 LOC100737981 LOC100738083 LOC100738412 LOC100738479 LOC100738739 LOC100739490 LOC102157603 LOC102158679 LOC102159067 LOC102162791 LOC102164641 LOC102164650
LOC102165484 LOC102167001 LOC106504545 LOC106506965 LOC106509673 LOC106510284 LOC110255204 LOC110255212 LOC110255217 LOC110255221 LOC110255769 LOC110255867 LOC110256581 LOC110257698 LOC110257935 LOC110258217 LOC110258642 LOC110258722 LOC110259001 LOC110259104 LOC110259162 LOC110259265 LOC110259877 LOC110261043 LOC396700
LOC396787 LONRF1 LONRF2 LOXL1 LOXL2 LOXL3 LOXL4 LPAR4 LPCAT2 LPP LRAT LRATD1 LRATD2 LRCH2 LRFN1 LRFN2 LRFN3 LRIF1 LRIT1 LRIT2 LRP11 LRP12 LRP2 LRP2BP LRP3
LRP8 LRRC1 LRRC15 LRRC18 LRRC24 LRRC30 LRRC32 LRRC38 LRRC4 LRRC42 LRRC43 LRRC46 LRRC51 LRRC61 LRRC63 LRRC73 LRRC75B LRRC8C LRRC8E LRRCC1 LRRIQ3 LRRN2 LRRTM3 LRSAM1 LSAMP
LSM11 LSM14B LSM3 LSR LTB4R LTB4R2 LTBP1 LTBP2 LUM LY6H LYPD1 LYPD3 LYPD4 LYPD5 LYPLA2 LYPLAL1 LYRM1 LYSMD1 LYSMD4 LYVE1 LZTS3 MAB21L2 MAB21L4 MACO1 MACROH2A2
MAD1L1 MAFK MAGEB18 MAGEL2 MAGI1 MAGI2 MAGIX MAGOH MAGOHB MAL2 MAMDC4 MAMLD1 MAN2B2 MAN2C1 MAP1A MAP1B MAP2 MAP2K6 MAP3K12 MAP3K13 MAP3K14 MAP3K21 MAP3K6 MAP4K1 MAP6
MAP7D2 MAP7D3 MAPDA MAPK10 MAPK8IP3 MARCHF1 MARCHF4 MARCHF8 MARCO MARK1 MARK4 MARVELD2 MARVELD3 MASP1 MAST4 MATN1 MATN2 MAU2 MB21D2 MBD1 MBLAC2 MBOAT4 MC3R MCAM MCCD1
MCF2 MCF2L2 MCHR1 MCM10 MCM9 MCPH1 MCRIP2 MCTS1 MDFI MDGA1 MDGA2 MDK ME1 MEAK7 MECOM MED11 MED12L MED18 MED4 MEGF11 MEGF8 MEGF9 MEIS3 MELK MELTF
MEOX1 MEOX2 MESP1 METAP1D METRN METTL14 METTL21A METTL22 METTL23 METTL24 METTL25 METTL25B METTL27 METTL4 METTL5 METTL8 MFAP3L MFSD2A MGAM2 MGAT1 MGAT3 MGAT4C MGAT4D MGAT5B MGME1
MGP MIA MIB2 MICALL1 MICALL2 MICU3 MID1 MID2 MIDEAS MIDN MIGA1 MIGA2 MIIP MINAR1 MINDY3 MINDY4 MIOX MIPEP MIR100 MIR103-1 MIR105-2 MIR106A MIR107 MIR124A-2 MIR1285
MIR130A MIR146B MIR152 MIR15A MIR181C MIR183 MIR184 MIR187 MIR192 MIR196A-2 MIR204 MIR205 MIR206 MIR21 MIR214 MIR215 MIR218-1 MIR222 MIR23B MIR2411 MIR27A MIR29C MIR30D MIR323 MIR324
MIR339-1 MIR34A MIR362 MIR378-1 MIR383 MIR411 MIR429 MIR484 MIR487B MIR500 MIR504 MIR505 MIR551A MIR615 MIR652 MIR744 MIR9-1 MIR95 MIR98 MIR99A MIR99B MIRLET7A-1 MIRLET7I MITD1 MKS1
MLANA MLC1 MLH3 MLLT3 MLN MLXIPL MMACHC MMD MMD2 MMP11 MMP15 MMP16 MMP17 MMP23 MMP24 MMP7 MN1 MND1 MNMIP1 MNX1 MOCS2 MOCS3 MOGAT2 MOK MORN2
MOXD1 MPG MPHOSPH10 MPHOSPH8 MPI MPL MPLKIP MPP2 MPP3 MPP7 MPST MPZL3 MRAP2 MRE11 MRM3 MROH6 MROH7 MRPL12 MRPL2 MRPL22 MRPL28 MRPL30 MRPL36 MRPL46 MRPL50
MRPS11 MRPS14 MRPS17 MRPS25 MRPS27 MRPS28 MRPS30 MRPS5 MRS2 MRTO4 MS4A12 MS4A8 MSANTD1 MSANTD3-TMEFF1 MSANTD4 MSC MSH2 MSH5 MSI1 MSI2 MSRB3 MST1 MSX1 MT1A MTA2
MTA3 MTARC1 MTARC2 MTCL1 MTCL3 MTERF1 MTERF2 MTFMT MTFP1 MTFR2 MTG1 MTHFD1L MTIF2 MTMR11 MTMR4 MTMR7 MTNR1B MTRF1 MTRF1L MTRR MTUS1 MTX1 MTX2 MUC2 MUSK
MUTYH MVB12B MVK MYB MYBPC2 MYBPH MYBPHL MYCN MYCT1 MYEF2 MYF6 MYH14 MYH7 MYH7B MYL1 MYL2 MYLIP MYLK MYLK4 MYMK MYO16 MYO18B MYO19 MYO1B MYO5B
MYO6 MYO7A MYOC MYPOP MYRIP MYT1L MZT1 N4BP2 N4BP3 NAA16 NAA38 NAB1 NACAD NADK2 NADSYN1 NAF1 NAGS NANOG NANOS1 NANOS2 NANS NAPB NAPSA NARF NARS2
NAT8 NAT9 NBAS NCALD NCAPG NCAPH2 NCCRP1 NCKAP1 NCKAP5 NCLN NCMAP NCR2 ND6 NDC80 NDE1 NDFIP1 NDOR1 NDP NDRG2 NDST3 NDUFA1 NDUFA3 NDUFA5 NDUFA6 NDUFAF2
NDUFAF4 NDUFAF5 NDUFAF6 NDUFAF7 NDUFB1 NDUFB10 NDUFB11 NDUFB3 NDUFS1 NDUFS6 NEBL NECTIN1 NECTIN2 NECTIN4 NEDD4 NEDD9 NEFH NEFL NEFM NEIL1 NEIL3 NEK1 NEK10 NEK11 NEK2
NEK3 NEK5 NEK8 NELFA NEMP2 NENF NEU2 NEU3 NEURL1B NEURL2 NEURL3 NEURL4 NEXN NFATC2 NFATC3 NFATC4 NFE2 NFIB NFKBID NFRKB NFXL1 NFYA NGB NGDN NGFR
NHLH1 NHLH2 NHLRC2 NHP2 NHSL1 NHSL2 NICOL1 NIM1K NINL NIP7 NIPAL4 NKAP NKIRAS1 NKIRAS2 NKX1-2 NKX2-1 NKX2-3 NKX2-4 NKX2-5 NKX2-8 NKX3-1 NKX6-1 NLE1 NLN NLRC3
NLRP4 NLRP6 NLRP7 NLRX1 NMB NMBR NME2 NME3 NME7 NMNAT2 NMRAL1 NMT2 NMUR1 NMUR2 NNMT NOAZFP NOB1 NOCT NOL10 NOL4 NOL8 NOP14 NOP9 NOS1AP NOS3
NOVA1 NOXA1 NOXO1 NPAS1 NPAS2 NPAS3 NPAT NPC1L1 NPFF NPFFR1 NPHP3 NPLOC4 NPM1 NPM3 NPPA NPR2 NPS NPSR1 NPTX2 NPTXR NPY1R NR0B1 NR0B2 NR1D1 NR2E1
NR2F1 NR2F2 NR4A1 NR4A2 NR5A1 NR5A2 NRAP NRARP NRDE2 NRF1 NRG3 NRG4 NRIP1 NRIP2 NRIP3 NRL NRXN1 NRXN2 NSD1 NSMAF NSRP1 NSUN5 NSUN6 NT5DC3 NT5M
NTF3 NTF4 NTHL1 NTM NTMT1 NTN3 NTNG1 NTNG2 NTPCR NTRK1 NTRK2 NTRK3 NUAK2 NUBP2 NUBPL NUCB2 NUDCD2 NUDCD3 NUDT1 NUDT13 NUDT14 NUDT16 NUDT17 NUDT18 NUDT19
NUDT2 NUDT5 NUF2 NUFIP1 NUP107 NUP210L NUP35 NUP93 NUTM1 NWD2 NXPH3 NXPH4 OASL OAZ2 OBP OBP2B OC90 OCIAD2 ODAD4 ODF1 ODF2L ODF4 ODR4 OGDHL OGG1
OIT3 OLF42-3 OLFML1 OLFML2A OLFML2B OLFML3 OLIG1 OLIG3 OMA1 ONECUT1 ONECUT2 OPALIN OPLAH OPN4 OPRK1 OPTC OR10A4 OR10S1 OR10Z1 OR13G1 OR51E1 OR51E2 OR51F2 OR51G2 OR52R1
OR5C1 OR6V1 ORC5 OSBP2 OSBPL10 OSBPL3 OSBPL5 OSBPL6 OSBPL7 OSBPL9 OSGEP OSGEPL1 OSR1 OSR2 OTC OTOA OTOP2 OTOP3 OTOS OTUB2 OTUD6A OTUD7A OTUD7B OTX1 OVOL1
OXNAD1 OXSM OXT P2RX2 P2RX6 P2RY10 P2RY4 P2RY6 P3H3 P3H4 P4HA2 P4HA3 P4HTM PAAF1 PACC1 PACRGL PACSIN1 PADI1 PADI3 PADI4 PAEP PAFAH1B3 PAICS PAK1IP1 PAK3
PAK5 PALB2 PALM2AKAP2 PALS2 PAM16 PAMR1 PANK1 PANX1 PANX2 PAOX PAPLN PAPPA2 PAQR3 PAQR4 PAQR5 PAQR6 PAQR7 PARD6B PARD6G PARPBP PASK PATL1 PAX1 PAX4 PAX5
PBDC1 PBK PBX1 PBX3 PCCA PCDH1 PCDH15 PCDH17 PCDH19 PCDH7 PCDH9 PCED1A PCED1B PCGF1 PCGF3 PCGF6 PCID2 PCLO PCNP PCNX2 PCNX4 PCP4L1 PCSK2 PCSK4 PCSK9
PCYOX1L PCYT1B PDCD2L PDCD4 PDE10A PDE11A PDE1A PDE1B PDE1C PDE3A PDE5A PDE7A PDE7B PDE9A PDGFA PDGFB PDGFD PDGFRA PDGFRL PDIA2 PDIA5 PDK2 PDLIM2 PDLIM3 PDP2
PDRG1 PDX1 PDYN PDZD11 PDZD4 PDZD7 PDZK1IP1 PDZRN3 PDZRN4 PEAR1 PEBP4 PELI2 PELP1 PENK PER1 PER2 PERM1 PERP PEX12 PEX3 PFDN2 PFDN4 PFDN5 PFDN6 PFKFB1
PFN2 PGAM2 PGBD5 PGLYRP2 PGM3 PGM5 PHACTR1 PHACTR2 PHC1 PHETA2 PHF1 PHF10 PHF13 PHF14 PHF21B PHF24 PHF7 PHF8 PHGDH PHKB PHKG1 PHKG2 PHLDA1 PHLDA2 PHLDB3
PHLPP2 PHOSPHO1 PHOX2A PHTF1 PHTF2 PHYHD1 PHYHIP PHYHIPL PHYKPL PI15 PI16 PI3 PIANP PIBF1 PICK1 PIDD1 PIEZO2 PIF1 PIGF PIGL PIGQ PIGX PIK3C2B PIK3R4 PIK3R6
PIM2 PIMREG PIN1 PIP4P2 PIPOX PITX2 PITX3 PIWIL4 PJA1 PKD1 PKD2 PKD2L1 PKDCC PKIA PKLR PKMYT1 PKN3 PKNOX2 PKP1 PKP4 PLA1A PLA2G1B PLA2G2F PLA2G4D PLA2G4E
PLA2G6 PLA2R1 PLAAT3 PLAC8 PLAG1 PLB1 PLCB3 PLCB4 PLCD3 PLCD4 PLCE1 PLCG1 PLCH1 PLCH2 PLCL2 PLCXD3 PLD4 PLD5 PLEK2 PLEKHA4 PLEKHA6 PLEKHB1 PLEKHG3 PLEKHG5 PLEKHH2
PLEKHH3 PLEKHS1 PLGRKT PLIN4 PLLP PLP1 PLPP2 PLPP7 PLPPR5 PLS1 PLSCR3 PLXDC1 PLXNB1 PM20D1 PM20D2 PMAIP1 PMEPA1 PMF1 PMM1 PMP2 PMS1 PMS2 PMVK PNCK PNKP
PNLIP PNLIPRP1 PNMA8A PNMT PNPLA1 PNPLA3 PNPLA4 PNPLA8 PNPT1 POC1A PODXL PODXL2 POFUT1 POGLUT1 POGLUT2 POLD1 POLI POLL POLM POLN POLR1C POLR1E POLR1F POLR2I POLR2J
POLR3B POLR3E POLR3H POP1 POP4 PORCN POU2AF1 POU3F1 POU3F4 POU5F1 POU6F1 POU6F2 PPARA PPAT PPEF1 PPFIA4 PPFIBP1 PPFIBP2 PPID PPL PPM1L PPOX PPP1R13L PPP1R14A PPP1R14C
PPP1R16B PPP1R1A PPP1R21 PPP1R26 PPP1R35 PPP1R3B PPP1R3G PPP1R9A PPP2R2C PPP2R5B PPP2R5D PPP5C PPP6R2 PPP6R3 PPY PRADC1 PRDM10 PRDM12 PRDM15 PRDM5 PRDM6 PRDM8 PRDX4 PRELID1 PRELID2
PRELP PREPL PRF1 PRICKLE3 PRIM1 PRIMPOL PRKAA2 PRKAG2 PRKAG3 PRKAR1B PRKCG PRKCZ PRKD1 PRKD2 PRKDC PRKG1 PRKG2 PRKN PRKRA PRKRIP1 PRLR PRM2 PRMT7 PRND PROCA1
PROCR PROK1 PROM2 PROX1 PROX2 PRPF3 PRPF31 PRPF40B PRPH PRPSAP1 PRR14 PRR15 PRR19 PRR35 PRR5 PRRC1 PRRC2B PRRG2 PRRT2 PRRX1 PRSS12 PRSS16 PRSS21 PRSS22 PRSS23
PRSS36 PRSS53 PRSS56 PRUNE2 PRX PRXL2B PSAPL1 PSAT1 PSD PSD3 PSIP1 PSMA2 PSMB11 PSMC3IP PSMC6 PSMD4 PSMG3 PSMG4 PSORS1C2 PSRC1 PSTPIP1 PTBP1 PTBP2 PTCD1 PTCD2
PTCHD1 PTCRA PTGER3 PTGES3 PTGFRN PTGS1 PTH1R PTH2 PTH2R PTK7 PTOV1 PTPA PTPDC1 PTPN14 PTPN21 PTPN22 PTPN4 PTPN5 PTPN7 PTPRB PTPRG PTPRH PTPRS PTPRU PTS
PTTG1 PUS7L PUSL1 PVRIG PWP2 PWWP3B PXDN PXYLP1 PYCARD PYGB PYGM PYM1 PYROXD1 QRFP QRFPR QRSL1 QSOX1 QTGAL R3HCC1L R3HDML RAB11FIP3 RAB11FIP5 RAB13 RAB17 RAB19
RAB20 RAB25 RAB26 RAB27A RAB27B RAB34 RAB36 RAB37 RAB39A RAB3B RAB3IP RAB44 RAB4B RABEP2 RABEPK RAD17 RAD51 RAD51B RAD52 RAD54L RAD54L2 RAF1 RAG1 RAI2 RALGPS1
RALGPS2 RAMAC RAMP1 RANBP17 RANBP3 RANBP3L RANGRF RAP1GAP RAPGEF4 RAPGEFL1 RARG RARS2 RASAL1 RASD1 RASGEF1A RASGRF1 RASIP1 RASL10A RASL11A RASL11B RASL12 RASSF1 RASSF10 RASSF5 RAX
RBAK RBBP4 RBBP8NL RBFA RBFOX1 RBFOX2 RBM12B RBM14 RBM23 RBM24 RBM41 RBM44 RBM45 RBM4B RBP1 RBP3 RBP7 RBPMS RBPMS2 RCAN2 RCAN3 RCC1L RCCD1 RCHY1 RCL1
RDH12 RDH14 RDH5 REC8 RECQL REEP1 REEP4 REEP6 REG4 RELB RELN REM1 REM2 REN REPS2 RETN RETNLB REV1 REXO1 RFC1 RFFL RFLNB RFX3 RFX8 RFXANK
RGP1 RGR RGS12 RGS18 RGS20 RGS3 RGS5 RGS6 RGSL1 RHBDD3 RHBDF1 RHBDL1 RHBDL2 RHBDL3 RHCE RHEX RHO RHOBTB3 RHOD RHOF RHOJ RHOU RHPN1 RIBC1 RIBC2
RILP RIMBP2 RIMKLA RIMS1 RIMS2 RIMS4 RINT1 RIOK1 RIPK4 RIPOR2 RIPPLY1 RMC1 RMDN3 RMND1 RNASEH1 RNASEH2A RND1 RNF113A RNF138 RNF151 RNF152 RNF157 RNF182 RNF183 RNF20
RNF214 RNF222 RNF223 RNF25 RNLS ROBO1 ROBO4 ROM1 ROR2 RP1L1 RPA2 RPAP1 RPAP3 RPH3A RPIA RPL10L RPL17-C18orf32 RPL22 RPL22L1 RPL26 RPL26L1 RPL27 RPL38 RPP25 RPRD1A
RPRML RPS15 RPS19 RPS27A RPS27L RPS6KA2 RPS6KL1 RPUSD1 RRN3 RRP12 RRP8 RSAD1 RSL24D1 RSPH14 RSPH3 RSPO4 RSRC1 RTN4IP1 RTN4RL1 RTP1 RTP3 RTRAF RTTN RUBCNL RUFY4
RUMY1 RUNDC3A RUNX2 RUSC1 RUVBL2 RWDD1 RWDD3 RXFP1 RXRG RXYLT1 RYR2 S100A14 S100A2 S100A3 S100A8 S100A9 S100PBP S1PR2 SACK1D SACK1F SACK1G SACS SAE1 SAG SALL1
SALL2 SALL3 SAMD14 SAMD5 SAMTOR SAR1B SARDH SARNP SARS2 SART3 SASS6 SAT2 SATB1 SAV1 SAXO6 SBK1 SBSN SBSPON SCAF1 SCAI SCARA5 SCARF2 SCCPDH SCG3 SCLT1
SCML1 SCML2 SCML4 SCN1B SCN2B SCN3A SCN4A SCN5A SCN7A SCNN1D SCNN1G SCRN1 SCRN2 SCRT1 SCTR SCUBE1 SCUBE2 SCUBE3 SCYL1 SDAD1 SDCCAG8 SDF2L1 SDHD SDR39U1 SDR42E1
SDS SDSL SEC13 SEC14L2 SEC14L5 SEC16B SEC22A SEC31B SEC61G SEL1L3 SELENOK SELENOM SELENOV SEMA3B SEMA3F SEMA3G SEMA4C SEMA4G SEMA5A SEMA5B SEMA6C SEMA6D SENP2 SEPHS1 SEPTIN1
SEPTIN12 SEPTIN3 SERINC2 SERPINA1 SERPINA3-2 SERPINA5 SERPINA7 SERPINB5 SERPINC1 SERPIND1 SERPINE3 SERPINF1 SERPINH1 SERPINI1 SETD1A SETD4 SETD6 SETD9 SETDB1 SEZ6L SEZ6L2 SFI1 SFMBT1 SFR1 SFRP2
SFRP5 SFSWAP SFT2D2 SFT2D3 SFTA2 SFTPA1 SFTPB SFTPC SFXN2 SGCA SGCD SGCG SGK2 SGK3 SGO1 SGO2 SGPP2 SGSM1 SGSM2 SGSM3 SGTB SH2B1 SH2B2 SH2D2A SH2D3C
SH2D4B SH2D5 SH2D7 SH3BGRL2 SH3BP5 SH3D19 SH3GL2 SH3GL3 SH3PXD2A SH3RF1 SH3RF3 SH3TC1 SH3TC2 SHARPIN SHB SHCBP1 SHE SHH SHISA2 SHISAL1 SHOX2 SHPK SHPRH SHROOM2 SHROOM3
SIDT1 SIGLEC15 SIK1 SIM1 SIM2 SIPA1L1 SIPA1L2 SIRT1 SIRT5 SIRT7 SIT1 SIX1 SIX2 SIX6 SKA1 SKA3 SKAP1 SKIC3 SKIDA1 SLA-DOA SLAIN1 SLAMF1 SLAMF8 SLC10A2 SLC13A2
SLC13A3 SLC13A4 SLC14A1 SLC15A1 SLC16A11 SLC16A12 SLC16A3 SLC16A8 SLC16A9 SLC18A2 SLC19A1 SLC1A2 SLC1A7 SLC20A2 SLC22A14 SLC22A3 SLC22A6 SLC24A1 SLC24A2 SLC24A3 SLC24A4 SLC25A12 SLC25A14 SLC25A15 SLC25A19
SLC25A20 SLC25A25 SLC25A27 SLC25A32 SLC25A33 SLC25A34 SLC25A37 SLC25A40 SLC25A47 SLC25A53 SLC26A1 SLC26A2 SLC26A5 SLC27A3 SLC28A1 SLC28A3 SLC29A4 SLC2A10 SLC2A11 SLC2A13 SLC2A7 SLC30A10 SLC30A3 SLC30A8 SLC32A1
SLC34A2 SLC35A1 SLC35D2 SLC35D3 SLC35E2 SLC35F1 SLC35F2 SLC35F3 SLC38A10 SLC39A4 SLC3A1 SLC44A3 SLC44A4 SLC45A1 SLC45A2 SLC46A3 SLC47A2 SLC4A1 SLC4A11 SLC4A1AP SLC4A3 SLC52A3 SLC5A1 SLC5A4 SLC5A7
SLC5A8 SLC60A2 SLC67A2 SLC6A1 SLC6A12 SLC6A18 SLC6A19 SLC6A2 SLC6A3 SLC6A4 SLC71A2 SLC7A1 SLC7A10 SLC7A14 SLC7A4 SLC8A3 SLC9A2 SLC9A4 SLC9A5 SLC9D1 SLCO1A2 SLCO2A1 SLCO5A1 SLFNL1 SLIT1
SLIT3 SLITRK2 SLITRK5 SLTM SLU7 SLX4 SLX9 SMAD3 SMAD6 SMAD7 SMAD9 SMARCD3 SMARCE1 SMC5 SMCP SMG6 SMG9 SMIM19 SMIM8 SMO SMOC1 SMOX SMPD5 SMPX SMUG1
SMYD1 SMYD4 SNAI2 SNAP91 SNAPC1 SNAPC5 SNED1 SNPH SNRNP25 SNRNP27 SNRNP35 SNRNP48 SNRPC SNRPD3 SNRPE SNRPF SNTA1 SNTB2 SNUPN SNX12 SNX16 SNX21 SNX24 SNX25 SNX31
SNX33 SOBP SOCS1 SOFU1 SOHLH1 SORBS1 SORBS2 SORCS1 SORCS3 SORD SOST SOWAHB SOWAHD SOX11 SOX14 SOX21 SOX3 SOX9 SP4 SP6 SP7 SP9 SPACA4 SPACA9 SPAG8
SPARC SPARCL1 SPART SPATA13 SPATA17 SPATA18 SPATA20 SPATA25 SPATA2L SPATA3 SPATA46 SPATA6 SPATA6L SPATC1 SPC25 SPDL1 SPHKAP SPICE1 SPIDR SPINK4 SPINT1 SPIRE2 SPMI SPMIP8 SPNS3
SPO11 SPOCD1 SPOCK1 SPOCK2 SPOCK3 SPOUT1 SPPL2C SPR SPRED3 SPRTN SPRY1 SPRY2 SPRY3 SPRY4 SPRYD3 SPRYD4 SPSB2 SPSB3 SPSB4 SPTA1 SPTB SPTLC3 SPTY2D1 SRCIN1 SRL
SRM SRPK2 SRPK3 SRRM4 SRSF12 SSBP3 ssc-miR-1296-3p ssc-miR-139-5p ssc-miR-143-3p ssc-miR-155-3p ssc-miR-17-5p ssc-miR-19b ssc-miR-2366 ssc-miR-28-5p ssc-miR-296-5p ssc-miR-30b-5p ssc-miR-30c-5p ssc-miR-365-3p ssc-miR-545-3p ssc-miR-708-5p ssc-miR-92a SSPN SSRP1 SSTR1 SSX2IP
ST18 ST3GAL1 ST3GAL4 ST6GAL2 ST6GALNAC1 ST6GALNAC2 ST6GALNAC5 ST6GALNAC6 ST8SIA1 ST8SIA2 STAC2 STAC3 STAG3 STAP1 STARD10 STARD13 STARD4 STARD5 STARD8 STC1 STC2 STEAP1 STIM2 STIP1 STK32A
